# tRNA pseudouridine(38-40) synthase activity

Organism: Xenopus tropicalis
Source: Gene Ontology annotations
Aspect: molecular function
Evidence codes: IEA electronic annotation

Catalysis of the reaction: uridine(38/39/40) in tRNA = pseudouridine(38/39/40) in tRNA. Modifies uridine(38), uridine(39) and/or uridine(40) in tRNA.

Genes annotated directly (3):
- LOC100490752 (tRNA pseudouridine synthase A): enables, IEA
- pus1 (pseudouridylate synthase 1): enables, IEA
- pusl1 (pseudouridine synthase like 1): enables, IEA

Identifier: GO:0160147
Synonyms: PSUI activity; tRNA pseudouridylate synthase
Parent terms: is a tRNA pseudouridine synthase activity
